detection of visible light (GO:0009584)
Danio rerio, FishEnrichr library GO Biological Process 2018

Set type: genes annotated to a Gene Ontology biological process

Genes (11):
pcdh15b, gna11b, grm6b, grk7a, lamc1, pcare1, lamb1a, synj1, dhdds, gnat2, dlat
